Organism: Homo sapiens
Source: Enrichr library DisGeNET
Set type: genes associated with a disease
Resource: https://www.disgenet.org

Genes (39):
RP1, PCARE, USH1G, CLRN1, SLC4A7, RD3, PRPF3, ARL3, USH1C, WHRN, LRAT, PRPF8, CRX, EFEMP1, RPGR, ADGRV1, PCDH15, MYO7A, PROM1, SPATA7, FSCN2, LCA5, CRB1, FAM161A, TULP1,
RHO, USH2A, NMNAT1, ABCA4, CEP290, RPE65, BEST1, PRPH2, RPGRIP1, PDE6B, PRPF31, CDH23, RP2, AIPL1

Gene set: Hereditary retinal dystrophy
